Organism: Homo sapiens
Source: miEAA, NPInter precursor

microRNAs (1):
- hsa-mir-181d

microRNA set: ATP5O
